Organism: Homo sapiens
Source: miEAA, miRPathDB Reactome mature

microRNAs (8):
hsa-miR-223-3p, hsa-miR-29b-1-5p, hsa-miR-23b-3p, hsa-miR-200a-3p, hsa-miR-126-3p, hsa-miR-4643, hsa-miR-1178-3p, hsa-miR-125b-5p

microRNA set: Interleukin-2 family signaling
